Gene set: MP_IMPROVED_RIGHTING_RESPONSE
Species: Mus musculus
Database: MSigDB 2026.2.Mm, Mammalian Phenotype Ontology
Description: faster ability or less amount of time needed to recover from an unnatural position to a normal position and/or to resist any force acting to place an organism into a false position
Exact source: MP:0002863

Members (6):
- Usp46 (ubiquitin specific peptidase 46)
- Taok3 (TAO kinase 3)
- Shank2 (SH3 and multiple ankyrin repeat domains 2)
- Eps8 (EGFR pathway substrate 8)
- Faah (fatty acid amide hydrolase)
- Bace1 (beta-site APP cleaving enzyme 1)
